microRNA family: miR-214-5p
Species: Mus musculus
Database: TargetScan Mouse
Method: predicted from conserved seed matches in 3' UTRs; 8mer sites are usually the strongest, then 7mer-m8 and 7mer-A1

Predicted targets whose best site is 7mer-1a (43):
Sod1, Carm1, Ugp2, Ikzf5, Pcgf3, Kcnmb4, Uri1, Dnajc16, Zfand5, Ago3, Zswim6, Fgf13, Iqcg, Osr1, Dstn, Vti1a, Slc25a11, Zbtb37, Suz12, Irx5, Klf10, Plpp5, Foxp2, Cxcr5, Pptc7,
Il13ra1, Mat2a, Ndufb9, Mbnl1, Hnrnpf, Aff1, Syt1, Grtp1, Akt3, Pdgfra, Nfam1, Crim1, Prpf4b, Cltc, Dnaaf2, Eme2, Nell2, Snx11

Predicted targets whose best site is 7mer-m8 (54):
Acot11, Ahcyl2, Atg13, Bhlhe41, C1ql2, Cbln3, Cdc50a, Cry2, Ctif, Ddi2, Dpysl3, Flt4, Gins2, Glyctk, Gm14862, Gpr39, Igf1r, Lhx4, Marveld1, Meltf, Mfsd6, Mgat5, Nckipsd, Nhej1, Pacs1,
Pax8, Pcdh1, Podxl, Pomt2, Prmt2ip, Pwwp2a, Rab5b, Rock1, Slc29a1, Smarcc2, Spg21, Stk24, Taf10, Tbc1d10a, Tbx2, Tnnc1, Trak2, Trim44, Twist1, Upf2, Usp27x, Wasl, Wiz, Zbtb20, Zdhhc18,
Zfp148, Zfp207, Zfp687, Zfyve16

Predicted targets whose best site is 8mer (89):
Akt2, Anxa9, Aqp2, Arhgap28, Art1, AU016765, Bmf, Ccdc167, Ccdc174, Ccnjl, Chmp7, Cish, Clec3b, Cplx2, Csf1, Dlst, Ephb2, Erg28, Fam168b, Fbrs, Fndc5, Gfra1, Gli3, Gm10650, Grap2,
Il18rap, Inip, Ints1, Jag1, Jup, Kcna2, Kcng4, Kdm2a, Klf12, Klf5, Lig3, Lin28a, Llgl2, Lrrc75b, Mprip, Mtmr7, Mybl1, Nbr1, Nckap1l, Ncoa5, Nr1i3, Nxf1, P2rx3, Pbx1, Pdrg1,
Pign, Pou2f2, Prr14l, Prx, Psmd8, Qtrt2, Rab11fip3, Rasl12, Rnf214, Rrp8, Sema7a, Sftpd, Siglec1, Six6, Skap2, Slc12a5, Slc13a5, Slc22a3, Slc43a1, Slc4a1ap, Sox13, Sox4, Stk35, Tcf7, Tenm2,
Tfdp1, Tfdp2, Tmem151b, Tns4, Trabd2b, Trappc2l, Ttc9c, Tub, Tubb2b, Unc5a, Ush1g, Wdfy3, Zfp276, Zfp768
